Organism: Homo sapiens
Source: Harmonizome dataset DISEASES Text-mining Gene-Disease Association Evidence Scores 2025
Set type: disease
Association: gene-disease associations from automated text-mining of biomedical literature
Measurement: association by text-mining

Genes (12):
- MAP3K9 (mitogen-activated protein kinase kinase kinase 9)
- MYCN (MYCN proto-oncogene, bHLH transcription factor)
- RUFY2 (RUN and FYVE domain containing 2)
- ZNF366 (zinc finger protein 366)
- SLC25A16 (solute carrier family 25 member 16)
- CD99 (CD99 molecule (Xg blood group))
- NUTM2B (NUT family member 2B)
- IFNB1 (interferon beta 1)
- ALKBH1 (alkB homolog 1, histone H2A dioxygenase)
- ALKBH5 (alkB homolog 5, RNA demethylase)
- STOX1 (storkhead box 1)
- KDR (kinase insert domain receptor)

Set: Retroperitoneal neuroblastoma
